Organism: Homo sapiens
Source: Human Phenotype Ontology gene annotations

Genes with this phenotype in their diseases (1):
- TRAF3 (TNF receptor associated factor 3): immunodeficiency 132B (OMIM:621096, 1/1)

Further genes annotated to more specific terms (25):
RAG2, ARHGEF1, ZAP70, ALG12, AICDA, POLD1, RAG1, REL, CD81, CBLB, SEC61A1, CTPS1, PTCRA, TCF3, TOP2B, TNFRSF9, IKZF2, CORO1A, ITPR3, RIPK1, CD247, MALT1, IL27RA, DCLRE1C, CD70

Phenotype: Decreased specific antibody response to protein vaccine
A reduced ability to synthesize postvaccination antibodies against proteins in vaccines, as measured by antibody titer determination following vaccination.
Identifier: HP:0410294
Parent terms: is a Decreased specific antibody response to vaccination
Child terms with annotated genes: Complete or near-complete absence of specific antibody response to tetanus vaccine (15); Partial absence of specific antibody response to tetanus vaccine (11)
